Organism: Xenopus tropicalis
Source: Alliance of Genome Resources disease annotations
Evidence codes: IEA electronic annotation

Associated genes (1):
- gata6 (GATA binding protein 6): implicated via orthology, IEA based on GATA6 (Hsa)

Disease: pancreatic hypoplasia-diabetes-congenital heart disease syndrome
A syndrome characterized by partial pancreatic agenesis, diabetes mellitus, and heart anomalies that has material basis in heterozygous mutation in GATA6 on chromosome 18q11.2.
Identifier: DOID:0111733
Synonyms: congenital pancreatic hypoplasia with diabetes mellitus and congenital heart disease; GATA6-RELATED CONGENITAL HEART DISEASE WITH OR WITHOUT PANCREATIC AGENESIS OR NEONATAL DIABETES; HDCA; heart defects, congenital, and other congenital anomalies; PACHD; pancreatic agenesis and congenital heart defects
Parent terms: is a autosomal dominant disease; is a pancreatic agenesis; is a congenital heart disease; is a syndrome; is a diabetes mellitus
